# KLF15 (KLF transcription factor 15) (part 5 of 5)

Organism: Homo sapiens
Source: UniBind robust binding sites
Method: ChIP-seq peaks with a well-placed motif match, within 1000 bases of a transcription start site; from most of the collection's experiments

Genes with a site, most supported first, continued:
JARID2, ENSG00000271888, JARID2-AS1, DTNBP1, MYLIP, GMPR, STMND1, CAP2, FAM8A1, ENSG00000286885, NUP153, ENSG00000272269, TPMT, KDM1B, DEK, ID4, MBOAT1, ENSG00000227803, E2F3, AL512380.2, KIAA0319, TDP2, ACOT13, C6orf62, LINC02828,
ENSG00000288851, GMNN, CARMIL1, TRIM38, LINC02980, H4C1, H4C2, H4C3, H2BC4, ENSG00000291336, H1-4, ENSG00000291338, H2BC5, ENSG00000289117, H2BC6, ENSG00000283064, H4C4, H4C8, ENSG00000289447, BTN2A2, HCG11, HMGN4, ABT1, ZNF322, LINC00240,
GUSBP2, H2BC11, ZNF391, ZNF184, AL021918.5, ZKSCAN8, ENSG00000226314, ZSCAN9, ZSCAN26, ENSG00000276302, PGBD1, ZSCAN31, ENSG00000289467, ENSG00000290051, ZKSCAN3, GPX6, ENSG00000287279, TRIM27, GABBR1, HLA-F, ENSG00000225864, AL645939.4, AL645939.5, ENSG00000270896, ENSG00000176998,
HLA-V, PPP1R11, TRIM39, HCG18, ENSG00000270604, RPP21, LINC02569, PRR3, GNL1, ABCF1, ENSG00000290047, MRPS18B, PPP1R10, ATAT1, C6orf136, PPP1R18, NRM, MDC1, TUBB, FLOT1, ENSG00000272273, DDR1, GTF2H4, ENSG00000288473, VARS2,
PSORS1C1, TCF19, CCHCR1, HCG27, AL662844.4, MICA, ENSG00000288587, DDX39B, DDX39B-AS1, NFKBIL1, ATP6V1G2, ATP6V1G2-DDX39B, PRRC2A, ENSG00000289375, APOM, BAG6, C6orf47, CSNK2B, GPANK1, ENSG00000263020, ABHD16A, ENSG00000204422, ENSG00000255552, DDAH2, CLIC1,
VWA7, VARS1, LSM2, HSPA1A, HSPA1L, HSPA1B, ENSG00000289829, NEU1, C2, EHMT2, ZBTB12, SKIC2, NELFE, WHR1, DXO, CYP21A2, TNXB, ENSG00000286974, ATF6B, FKBPL, PRRT1, PPT2, PPT2-EGFL8, LOC100507547, ENSG00000285085,
RNF5, AGPAT1, MIR6833, PBX2, GPSM3, TAP2, ENSG00000250264, TAP1, PSMB9, LINC03219, ENSG00000289559, BRD2, RPL32P1, HLA-DPA1, SLC39A7, RNY4P10, RXRB, MIR219A1, RING1, ENSG00000288751, HCG25, ENSG00000289975, B3GALT4, RGL2, ENSG00000289100,
TAPBP, ZBTB22, DAXX, KIFC1, PHF1, CUTA, ZBTB9, ENSG00000274259, BAK1, ITPR3, LEMD2, GRM4, HMGA1, ENSG00000288879, SMIM29, SMIM29-AS1, NUDT3, ILRUN, ILRUN-AS1, SNRPC, ANKS1A, ZNF76, PPARD, FANCE, TEAD3,
FKBP5, CLPSL2, LHFPL5, SRPK1, MAPK14, MAPK13, BRPF3, ENSG00000246982, KCTD20, PXT1, STK38, SRSF3, CDKN1A, DINOL, CPNE5, PPIL1, C6orf89, MTCH1, PIM1, TBC1D22B, TMEM217, TMEM217B, RNF8, CMTR1, CCDC167,
MDGA1, ZFAND3, ZFAND3-DT, BTBD9, GLO1, SAYSD1, KCNK5, KIF6, MOCS1, TUBBP9, NFYA, OARD1, LINC01276, FOXP4, FOXP4-AS1, TFEB, ENSG00000124593, PRICKLE4, TOMM6, BYSL, MED20, ENSG00000288721, CCND3, TAF8, C6orf132,
MRPS10, TRERF1, UBR2, TBCC, BICRAL, CNPY3, ENSG00000287825, GNMT, KLHDC3, MEA1, CUL7, MRPL2, KLC4, PTK7, ENSG00000272170, SRF, CUL9, TTBK1, CRIP3, ZNF318, ENSG00000287055, ABCC10, DLK2, TJAP1, YIPF3,
POLR1C, XPO5, POLH, MAD2L1BP, GTPBP2, RSPH9, MRPS18A, VEGFA, AL136131.3, LINC03040, ENSG00000231881, TMEM63B, MRPL14, SLC29A1, HSP90AB1, SLC35B2, NFKBIE, CDC5L, SUPT3H, ENPP5, RCAN2, RCAN2-DT, CYP39A1, SLC25A27, TNFRSF21,
CD2AP, ENSG00000270761, CENPQ, MMUT, C6orf141, MCM3, EFHC1, PAQR8, TRAM2, TRAM2-AS1, TMEM14A, GSTA4, RN7SK, FBXO9, LOC128031835, GCLC, LRRC1, LRRC1-DT, SACK1B, HMGCLL1, COL21A1, DST, ENSG00000231441, BEND6, KIAA1586,
ZNF451, BAG2, ENSG00000226803, RAB23, PRIM2, PTP4A1, AL135905.1, LOC128125822, PHF3, LMBRD1, FAM135A, FAM135A-AS1, SDHAF4, SMAP1, OGFRL1, LINC00472, RIMS1, KHDC1, EEF1A1, SLC17A5, COL12A1, CDC50A, TMEM30A-DT, SENP6, PHIP,
AL356776.2, HMGN3, HMGN3-AS1, LCA5, AL391840.3, ELOVL4, LOC124901351, TTK, BCKDHB, TENT5A, IBTK, TPBG, ENSG00000286875, DOP1A, ME1, PRSS35, SNAP91, RIPPLY2, AL139232.1, CYB5R4, TBX18, SNX14, SYNCRIP, ENSG00000271793, SNHG5,
ZNF292, LOC124901355, ENSG00000111850, ENSG00000213204, CFAP206, SLC35A1, ORC3, RARS2, CNR1, RNGTT, ENSG00000280277, ENSG00000289931, PNRC1, PNRC1-DT, PM20D2, PM20D2-AS1, UBE2J1, RRAGD, ANKRD6, MDN1, CASP8AP2, BACH2, ENSG00000260271, MAP3K7, EPHA7,
ENSG00000289081, MANEA, MANEA-DT, UFL1, ENSG00000233797, GPR63, NDUFAF4, KLHL32, MMS22L, MIR2113HG, POU3F2, FBXL4, FAXC, COQ3, USP45, CCNC, SIM1, ASCC3, ENSG00000260000, HACE1, ENSG00000271099, LIN28B, POPDC1, POPDC1-AS1, ATG5,
CRYBG1, AL356859.1, MTRES1, PDSS2, SOBP, SEC63, ENSG00000272476, OSTM1, SNX3, ENSG00000286562, AFG1L, ENSG00000287044, FOXO3, ARMC2, SESN1, CEP57L1, CD164, AL359711.2, SMPD2, PPIL6, MICAL1, ZBTB24, ZBTB24-DT, FIG4, AK9,
WASF1, CDC40, CDK19, AMD1, GTF3C6, SLC16A10, REV3L, TRAF3IP2-AS1, HDAC2, ENSG00000228624, HS3ST5, NT5DC1, LOC124901385, DSE, TSPYL1, KPNA5, DCBLD1, GOPC, NUS1, ENSG00000289372, CEP85L, ASF1A, MCM9, AL137009.1, FAM184A,
MAN1A1, AL078600.1, GJA1, HSF2, SERINC1, PKIB, ENSG00000279114, RNF217, HDDC2, HEY2, HEY2-AS1, NCOA7, HINT3, CENPW, RNF146, PTPRK, ENSG00000289190, ARHGAP18, SAMD3, TMEM200A, EPB41L2, AKAP7, MED23, ENPP3, ENPP1,
CCN2, LINC01013, ENSG00000280155, STX7, SLC18B1, RPS12, EYA4, TBPL1, LOC128092253, SGK1, HBS1L, LOC124901405, MYB, AHI1, AHI1-DT, MTFR2, BCLAF1, LOC124901408, PEX7, IFNGR1, TNFAIP3, ENSG00000237499, PERP, ARFGEF3, HEBP2,
ENSG00000215878, NHSL1, LOC124900217, CCDC28A, CCDC28A-AS1, REPS1, ABRACL, HECA, CITED2, ENSG00000234147, ADGRG6, HIVEP2, ENSG00000232618, AIG1, PEX3, ADAT2, FUCA2, LTV1, PLAGL1, SF3B5, STX11, UTRN, EPM2A, AL023806.1, FBXO30,
EPM2A-DT, SHPRH, RAB32, ADGB, ADGB-DT, STXBP5-AS1, SAMD5, UST, TAB2, PPIL4, GINM1, KATNA1, LATS1, LOC645967, NUP43, PCMT1, LRP11, RAET1E-AS1, RAET1G, ULBP2, ULBP1, RAET1K, ULBP3, PPP1R14C, PLEKHG1,
MTHFD1L, AKAP12, DCPH1, RMND1, SYNE1, FBXO5, AL080276.2, MTRF1L, RGS17, CNKSR3, LOC101928868, ENSG00000288520, SCAF8, TIAM2, TFB1M, LOC115308161, MIR4466, ARID1B, TMEM242, ENSG00000271040, AL117344.2, ZDHHC14, SNX9, SYNJ2, SERAC1,
GTF2H5, TMEM181, DYNLT1, EZR, AL627422.2, LINC02901, RSPH3, TAGAP-AS1, SOD2, WTAP, ACAT2, SOD2-OT1, MRPL18, TCP1, IGF2R, MAP3K4, MAP3K4-AS1, LOC124901457, PACRG, PRKN, QKI, ENSG00000270419, C6orf118, ENSG00000112541, SFT2D1,
LOC100289495, MPC1, ENSG00000261420, RPS6KA2, ENSG00000231654, RNASET2, ENSG00000249141, CEP43, Z94721.1, ENSG00000272980, Z94721.3, AFDN, LINC01558, FRMD1, ENSG00000237987, AL606970.1, SMOC2, AL009176.1, WDR27, C6orf120, ENSG00000285733, PHF10, AL354892.1, ERMARD, DYNLT2,
LOC102724511, LOC105378153, FAM120B, DLL1, PSMB1, TBP, PDCD2, LINC03014, LINC03015, FAM20C, PDGFA, PDGFA-DT, DNAAF5, PRKAR1B, SUN1, GET4, COX19, AC073957.1, GPR146, AC073957.2, GPER1, CHLSN, ZFAND2A, ZFAND2A-DT, UNCX,
MICALL2, ENSG00000225981, MAFK, TMEM184A, ELFN1, ENSG00000205971, NUDT1, MRM2, ENSG00000286192, SNX8, EIF3B, CHST12, LFNG, MIR4648, BRAT1, TTYH3, GNA12, SDK1, AC072054.1, FOXK1, AC092428.1, RADIL, RNF216P1, RBAKDN, WIPI2,
SLC29A4, ENSG00000188365, AC093620.1, ACTB, AC006483.2, ENSG00000235944, ENSG00000291099, CCZ1, AIMP2, PMS2, AC004895.1, USP42, CYTH3, FAM220A, SMIM10L3, RAC1, ZDHHC4, INTS15, LOC124901582, ZNF316, CCZ1B, C1GALT1, MIOS, ENSG00000272894, RPA3,
UMAD1, ENSG00000283549, GLCCI1, ICA1, ENSG00000229970, ENSG00000244239, VWDE, ARL4A, ETV1, ANKMY2, BZW2, TSPAN13, HDAC9, TWIST1, AC003986.3, ITGB8, ITGB8-AS1, SP8, SP4, ENSG00000290069, DNAH11, RAPGEF5, HYCC1, KLHL7, ENSG00000230658,
MALSU1, IGF2BP3, ENSG00000289109, CCDC126, FAM221A, AC006026.3, PALS2, GSDME, OSBPL3, CYCS, SPMIP4, ENSG00000288962, NFE2L3, CBX3, HNRNPA2B1, SNX10-AS1, LINC02981, SKAP2, HOXA1, HOTAIRM1, ENSG00000276528, HOXA4, HOXA6, HOXA10, HOXA13,
ENSG00000243766, ENSG00000276609, HIBADH, TAX1BP1, TAX1BP1-AS1, JAZF1, ENSG00000234336, PRR15, ENSG00000223813, PLEKHA8, MTURN, LOC105375216, ZNRF2, NOD1, GGCT, CRHR2, AQP1, GHRHR, ADCYAP1R1, AVL9, LSM5, ENSG00000237004, KBTBD2, RP9P, FKBP9,
NT5C3A, BBS9, RP9, ENSG00000228015, DPY19L1, ENSG00000287249, TBX20, ENSG00000289335, HERPUD2, HERPUD2-AS1, SEPTIN7, SEPTIN7-DT, EEPD1, MATCAP2, ANLN, STARD3NL, ENSG00000231916, TRGV7, ENSG00000226212, TRG-AS1, TRGV5P, AMPH, RALA, AC004837.4, CDK13,
ENSG00000259826, MPLKIP, SUGCT, GLI3, C7orf25, PSMA2, MRPL32, ENSG00000256646, HECW1, AC005537.1, STK17A, BLVRA, MRPS24, URGCP, URGCP-MRPS24, UBE2D4, POLR2J4, ENSG00000273432, ENSG00000290872, LINC00957, ENSG00000285596, ENSG00000290758, DBNL, ENSG00000288746, POLM,
POLD2, GCK, YKT6, NUDCD3, TMED4, AC004938.2, OGDH, ZMIZ2, AC013436.1, PPIA, H2AZ2, H2AZ2-DT, PURB, AC004854.2, SNHG15, CCM2, NACAD, FASTKD4, TNS3, HUS1, UPP1, FIGNL1, ENSG00000290114, GRB10, COBL,
EGFR, ENSG00000280890, LANCL2, VOPP1, ZNF713, ENSG00000249773, NIPSNAP2, MIR3147HG, MIR3147, ENSG00000280225, LINC02848, AC092634.4, ZNF680, ENSG00000239985, CCT6A3P, ENSG00000289108, CCT6P1, LINC03006, CCT6A2P, ENSG00000272693, VKORC1L1, GUSB, ASL, CRCP, ENSG00000290090,
LINC00174, LINC03011, RABGEF1P1, KCTD7, ENSG00000284461, LOC100996437, ENSG00000289015, RABGEF1, AC027644.3, ENSG00000289177, GTF2IRD1P1, ENSG00000291153, PMS2P4, AUTS2, CT66, TYW1B, SBDSP1, FZD9, BAZ1B, BCL7B, TBL2, VPS37D, ABHD11, CLDN3, CLDN4,
METTL27, LIMK1, EIF4H, RFC2, CLIP2, ENSG00000287815, AC211433.2, RCC1L, GTF2IRD2B, PMS2P3, HIP1, POR, MIR4651, TMEM120A, HSPB1, YWHAG, ZP3, UPK3B, CCDC146, ENSG00000214439, ENSG00000291121, CCDC146-AS1, GSAP, ENSG00000273341, PTPN12,
RSBN1L, APTR, PHTF2, TMEM60, MAGI2-AS3, MAGI2, SEMA3C, CACNA2D1, PCLO, SEMA3D, ELAPOR2, DMTF1, DMTF1-AS1, TMEM243, CROT, TP53TG1, ENSG00000273623, ENSG00000276185, ABCB4, RUNDC3B, DBF4, SLC25A40, SRI, AC003991.1, CFAP69,
ENSG00000289836, ENSG00000105793, ENSG00000280440, CLDN12, ENSG00000273299, CDK14, AC002456.1, FZD1, AKAP9, CYP51A1, CYP51A1-AS1, ANKIB1, KRIT1, ENSG00000285953, ENSG00000289027, GATAD1, TMBIM7P, PEX1, RBM48, CALCR, BET1, CASD1, PPP1R9A, PON2, PDK4,
ENSG00000231170, DYNC1I1, SLC25A13, DLX5, SDHAF3, ASNS, BHLHA15, TECPR1, BRI3, BAIAP2L1, NPTX2, ENSG00000288889, TMEM130, TRRAP, ARPC1B, PDAP1, BUD31, PTCD1, CPSF4, ATP5MF, ATP5MF-PTCD1, ZNF789, ZNF394, ZKSCAN5, ZNF655,
ENSG00000272647, CYP3A5, CYP3A51P, AZGP1, ZSCAN21, ZNF3, MCM7, AP4M1, TAF6, CNPY4, MBLAC1, AC073842.2, LAMTOR4, ENSG00000288976, STAG3, GPC2, PMS2P1, ENSG00000272752, ENSG00000290682, AC005071.1, ENSG00000289690, ENSG00000289691, ZCWPW1, MEPCE, PPP1R35,
PPP1R35-AS1, TSC22D4, NYAP1, AC092849.3, AGFG2, LRCH4, FBXO24, PCOLCE, PCOLCE-AS1, MOSPD3, TFR2, ACTL6B, GNB2, GIGYF1, POP7, SLC12A9, SLC12A9-AS1, TRIP6, MIR6875, SRRT, UFSP1, ACHE, TRIM56, AP1S1, MOGAT3,
PLOD3, ZNHIT1, FIS1, AZGP1P2, ENSG00000232445, COL26A1, SH2B2, MIR4285, PRKRIP1, ORAI2, ALKBH4, LRWD1, MIR5090, POLR2J3-UPK3BL2, POLR2J3, FAM185A, AC105052.5, FBXL13, ARMC10, NAPEPLD, SLC26A5, LHFPL3, ENSG00000228393, KMT2E, ENSG00000239569,
SRPK2, PUS7, ATXN7L1, SYPL1, NAMPT, NAMPT-AS1, CCDC71L, PRKAR2B, HBP1, DUS4L, COG5, DUS4L-BCAP29, BCAP29, AC004839.2, ENSG00000233705, DLD, LAMB1, NRCAM, PNPLA8, DOCK4, ZNF277, IFRD1, LOC128031837, ENSG00000288640, TMEM168,
SAMTOR, GPR85, SMIM30, ENSG00000289630, FOXP2, MDFIC, CAV2, CAV2-DT, CAV1, MET, CTTNBP2, TSPAN12, ING3, FAM3C, AASS, ENSG00000234418, FEZF1, FEZF1-AS1, IQUB, WASL, WASL-DT, GPR37, POT1, ENSG00000224897, GRM8,
ZNF800, GCC1, ARF5, SND1, ENSG00000240790, ENSG00000292309, RBM28, RNU7-27P, PRRT4, IMPDH1, HILPDA, HILPDA-AS1, ENSG00000273184, METTL2B, ENSG00000242588, ENSG00000273270, CALU, CCDC136, KCP, IRF5, TNPO3, TPI1P2, ENSG00000242162, TSPAN33, AHCYL2,
STRIP2, SMKR1, LOC105375501, ENSG00000290319, UBE2H, ENSG00000244036, ZC3HC1, KLHDC10, TMEM209, SSMEM1, CEP41, COPG2, AC234644.2, KLF14, LINC-PINT, MKLN1, MKLN1-AS, PODXL, LOC101928782, PLXNA4, CHCHD3, AKR1B1, AGBL3, WDR91, CNOT4,
NUP205, STMP1, AC015987.1, MTPN, DGKI, ENSG00000289438, CREB3L2, TRIM24, KIAA1549, ZC3HAV1, IFT56, FMC1, FMC1-LUC7L2, LUC7L2, AC083880.1, KLRG2, CLEC2L, PARP12, SLC37A3, MKRN1, DENND2A, ENSG00000285904, ADCK2, NDUFB2, NDUFB2-AS1,
BRAF, TMEM178B, EPHB6, TRPV6, CASP2, ENSG00000231840, FAM131B, ZYX, FAM131B-AS2, LOC154761, TCAF1, TPK1, CNTNAP2, CUL1, AC005229.4, EZH2, ENSG00000286171, AC073140.2, PDIA4, ZNF786, ZNF398, ZNF425, RN7SL521P, ZNF282, ZNF783,
LOC155060, ZNF767P, KRABD3, ZNF862, AC093458.1, ENSG00000279536, ZNF775, ZNF775-AS1, LOC728743, ABCB8, CDK5, SLC4A2, LOC128092247, TMUB1, GBX1, AC005486.1, NUB1, RHEB, PRKAG2, GALNT11, KMT2C, FABP5P3, LINC01003, XRCC2, ACTR3B,
ENSG00000289146, AC099552.5, INSIG1, INSIG1-DT, RBM33, RBM33-DT, AC009403.2, SHH, RNF32, RNF32-DT, LMBR1, MNX1, ENSG00000243479, UBE3C, DNAJB6, ENSG00000289418, NCAPG2, ESYT2, DYNC2I1, VIPR2, ZNF596, ENSG00000223508, AC004908.2, ENSG00000288985, FBXO25,
TDRP, ERICH1, AC100810.3, CLN8, CLN8-AS1, KBTBD11-OT1, ARHGEF10, KBTBD11, ENSG00000289036, AGPAT5, ENSG00000249898, GS1-24F4.2, XKR5, FAM86B3P, PRAG1, CLDN23, MFHAS1, ERI1, PPP1R3B, ENSG00000248538, TNKS, MSRA, ENSG00000260093, AC034111.2, SOX7,
ENSG00000253695, PINX1, XKR6, MTMR9, AF131216.4, TDH-AS1, FAM167A, GATA4, NEIL2, FDFT1, AC069185.1, CTSB, FAM86B1, AC145124.1, LONRF1, TRMT9B, DLC1, C8orf48, TUSC3, FGF20, ZDHHC2, VPS37A, CNOT7, MTMR7, SLC7A2,
PDGFRL, MTUS1, MTUS1-DT, PCM1, ASAH1, ENSG00000245281, NAT1, PSD3, SH2D4A, INTS10, ATP6V1B2, LZTS1, GFRA2, XPO7, FHIP2B, NUDT18, REEP4, POLR3D, MIR320A, SLC39A14, PPP3CC, SORBS3, C8orf58, CCAR2, BIN3,
LOC105379321, ENSG00000253125, PEBP4-AS1, RHOBTB2, TNFRSF10B, TNFRSF10B-AS1, CHILL1, TNFRSF10D, CHMP7, LOXL2, ENTPD4, ENSG00000253390, SLC25A37, AC107373.2, AC107373.3, DOCK5, ENSG00000287185, KCTD9, CDCA2, EBF2, PPP2R2A, BNIP3L, SDAD1P1, DPYSL2, PNMA2,
TRIM35, PTK2B, EPHX2, CLU, SCARA3, PBK, LOC100130612, ELP3, ZNF395, EXTL3, EXTL3-AS1, INTS9, HMBOX1, KIF13B, DUSP4, SARAF, AC044849.1, DCTN6, DCTN6-DT, RBPMS, RBPMS-AS1, GTF2E2, GSR, TEX15, WRN,
PURG, NRG1, RNF122, LINC01605, ZNF703, ERLIN2, LOC102723701, PLPBP, BRF2, RAB11FIP1, EIF4EBP1, ASH2L, BAG4, LSM1, DDHD2, AC084024.4, PLPP5, NSD3, AC087623.2, FGFR1, TACC1, ADAM9, TM2D2, GOLGA7, GINS4,
GPAT4, ENSG00000253133, ANK1, KAT6A, AP3M2, AC103724.3, PLAT, IKBKB, IKBKB-DT, POLB, VDAC3, SLC20A2, SMIM19, THAP1, ENSG00000286837, RNF170, HOOK3, MIR4469, FNTA, HGSNAT, ASNSP1, SPIDR, MCM4, PRKDC, UBE2V2,
PCMTD1, ENSG00000228801, ALKAL1, RB1CC1, ENSG00000288818, RGS20, TCEA1, LYPLA1, MRPL15, XKR4, XKR4-AS1, TGS1, TMEM68, RPS20, SNORD54, ENSG00000253603, CHCHD7, PLAG1, BPNT2, FAM110B, UBXN2B, SDCBP, TOX-DT, TOX, CA8,
RAB2A, ENSG00000251396, CHD7, ASPH, MIR4470, GGH, BHLHE22, BHLHE22-AS1, MTFR1, RRS1, RRS1-DT, ADHFE1, ENSG00000285791, AC009879.4, MYBL1, VCPIP1, C8orf44-SGK3, SGK3, TCF24, CSPP1, COPS5, ARFGEF1, ARFGEF1-DT, SLCO5A1, SLCO5A1-AS1,
TRAM1, LACTB2-AS1, LACTB2, XKR9, ENSG00000285579, MSC, MSC-AS1, TRPA1, ENSG00000250979, KCNB2, TERF1, RDH10, RPL7, RDH10-AS1, STAU2, UBE2W, ENSG00000258677, ENSG00000286113, ELOC, JPH1, GDAP1, PKIA, ZC2HC1A, ENSG00000286675, STMN2,
HEY1, LINC01607, MRPS28, TPD52, MIR5708, ZBTB10, AC009812.1, PAG1, FABP5, ENSG00000254027, IMPA1, ZFAND1, CHMP4C, SNX16, LINC02235, LRRCC1, E2F5, AC011773.1, ENSG00000260493, RBIS, CA13, ENSG00000258256, CA2, ENSG00000253549, ENSG00000254380,
WWP1, RMDN1, MMP16, ENSG00000253553, OSGIN2, NBN, TMEM64, LOC124906712, C8orf88, PIP4P2, OTUD6B, OTUD6B-AS1, RUNX1T1, TRIQK, PDP1, MIR378D2HG, MIR378D2, VIRMA, VIRMA-DT, DPY19L4, NDUFAF6, CCNE2, TP53INP1, PLEKHF2, GDF6,
MTERF3, PTDSS1, SDC2, CPQ, MTDH, AP002982.2, MATN2, STK3, OSR2, AC016877.3, VPS13B, VPS13B-DT, POLR2K, SPAG1, RNF19A, ANKRD46, PABPC1, ENSG00000253395, ZNF706, RRM2B, ENSG00000246263, UBR5, KLF10, LOC101927245, ENSG00000253669,
AZIN1, ENSG00000253320, ENSG00000289653, ATP6V1C1, AP003550.1, SLC25A32, DCAF13, ENSG00000253477, RIMS2, ENSG00000285982, LRP12, OXR1, ENSG00000253582, EIF3E, EMC2, TMEM74, EBAG9, EBAG9UORF, SYBU, ENSG00000248050, EIF3H, UTP23, RAD21, RAD21-AS1, MIR3610,
AARD, MED30, EXT1, CCN3, DSCC1, COL14A1, HAS2-AS1, TBC1D31, ZHX1, ATAD2, NTAQ1, FAM91A1, TMEM65, RNF139, RNF139-DT, NDUFB9, TATDN1, SQLE, SQLE-DT, NSMCE2, WASHC5, TRIB1, LRATD2, ENSG00000253438, MYC,
CYRIB, ENSG00000253720, KCNQ3, NDRG1, ST3GAL1, ENSG00000261220, ENSG00000289050, ZFAT, AC083843.2, ENSG00000289405, PEG13, TRAPPC9, CHRAC1, AGO2, ENSG00000280303, PTK2, DENND3, DENND3-AS1, SLC45A4, GPR20, PTP4A3, TSNARE1, AC134682.1, ARC, ENSG00000289411,
JRK, THEM6, LNCOC1, AC108002.1, LYNX1, LYNX1-SLURP2, LY6E, ENSG00000247317, LY6S, ZFP41, ENSG00000264668, GLI4, ZNF696, ENSG00000272172, TOP1MT, MAFA, GSDMD, MROH6, ENSG00000255050, NAPRT, AC067930.1, ENSG00000279605, EEF1D, TIGD5, PYCR3,
GFUS, ENSG00000181135, MAPK15, SACK1H, IQANK1, MIR4664, ENSG00000254973, SCRIB, PUF60, ENSG00000287222, NRBP2, EPPK1, PLEC, GRINA, SHARPIN, MAF1, MROH1, SLC52A2, FBXL6, ADCK5, VPS28, TONSL, ZFTRAF1, AC084125.1, KIFC2,
PPP1R16A, GPT, SLC33A2, RECQL4, LRRC14, C8orf82, ARHGAP39, AF186192.1, ZNF251, ZNF34, RPL8, MIR6850, ZNF517, ZNF7, COMMD5, ZNF250, ZNF16, C8orf33, ZNG1A, KANK1, LOC124902108, DMRT3, SMARCA2, VLDLR, VLDLR-AS1,
PUM3, ENSG00000289552, RFX3, ENSG00000232104, ENSG00000288963, SLC1A1, CDC37L1, CDC37L1-DT, AK3, AL353151.2, RCL1, JAK2, PLGRKT, RIC1, INCR1, BRD10, MIR4665, UHRF2, GLDC, MAHAC, KDM4C, PTPRD-AS1, MPDZ, AL162386.2, ENSG00000288876,
NFIB, ZDHHC21, ENSG00000215237, ENSG00000291185, TTC39B, SNAPC3, PSIP1, CCDC171, BNC2, CNTLN, SH3GL2, SAXO1, RRAGA, DENND4C, RPS6, ACER2, AL391834.3, MLLT3, FOCAD, FOCAD-AS1, MIR31HG, MTAP, ENSG00000264545, CDKN2A, CDKN2B-AS1,
AL449423.1, CDKN2B, DMRTA1, ELAVL2, TUSC1, C9orf72, ACO1, TZMP1, NDUFB6, DNAJA1, APTX, SMU1, B4GALT1, B4GALT1-AS1, CHMP5, BAG1, NFX1, AQP7, LOC105376020, PTENP1, PTENP1-AS, UBE2R2, UBE2R2-AS1, UBAP2, RN7SKP114,
ENSG00000288949, UBAP1, NUDT2, KIF24, MYORG, DNAI1, FAM219A, ENHO, RPP25L, SIGMAR1, GALT, ENSG00000258728, IL11RA, LOC730098, AL162231.2, ENSG00000261215, DNAJB5, DNAJB5-DT, VCP, FANCG, ATOSB, UNC13B, RUSC2, TESK1, ENSG00000288586,
LOC101926948, CCDC107, RMRP, ARHGEF39, TPM2, CREB3, TLN1, MIR6853, GBA2, RGP1, HINT2, GLIPR2, CLTA, GNE, RNF38, AL512604.3, EBLN3P, ZCCHC7, LOC105376034, GRHPR, ZBTB5, POLR1E, FBXO10, DCAF10, SLC25A51,
ALDH1B1, FRG1HP, PGM5P2, RNA5SP283, LINC01410, AL512625.3, ENSG00000184523, AL512625.2, PGM5, PIP5K1B, TJP2, SMC5, ENSG00000268364, ENSG00000289159, CEMIP2, ABHD17B, C9orf85, ZFAND5, ENSG00000288865, TRPM6, CARNMT1, NMRK1, OSTF1, PCSK5, GCNT1,
PRUNE2, VPS13A, VPS13A-AS1, GNAQ, CEP78, ENSG00000289440, TLE4, TLE1, TLE1-DT, FRMD3-AS1, FRMD3, IDNK, UBQLN1, UBQLN1-AS1, GKAP1, LOC124900638, KIF27, QNG1, HNRNPK, RMI1, SLC28A3, AGTPBP1, AL353743.2, KIF27P2, NAA35,
ISCA1, TUT7, DAPK1, CDK20, SPIN1, LOC124902204, NXNL2, CKS2, SECISBP2, SEMA4D, LINC01508, SYK, ENSG00000289123, NFIL3, ROR2, SPTLC1, CENPP, NOL8, IPPK, BICD2, FGD3, SUSD3, CARD19, LOC101927993, NINJ1,
WNK2, FAM120A, FAM120AOS, BARX1, BARX1-DT, MIRLET7A1HG, ZNF169, LINC02603, AOPEP, AL157936.1, ENSG00000158169, AL161729.2, PTCH1, ERCC6L2-AS1, ERCC6L2, ZNF367, HABP4, CDC14B, PRXL2C, ZNF510, AL590705.1, ENSG00000254483, SUGT1P4-STRA6LP, TDRD7, AL512590.3,
TSTD2, NCBP1, ANP32B, CORO2A, TBC1D2, GALNT12, LOC124902229, TGFBR1, SEC61B, ALG2, NR4A3, ERP44, INVS, TEX10, TMEFF1, PLPPR1, ZNF189, MRPL50, NIPSNAP3A, NIPSNAP3B, SLC44A1, FSD1L, ZNF462, RAD23B, KLF4,
ENSG00000289987, ELP1, ABITRAM, CTNNAL1, TMEM245, PALM2AKAP2, TXN, UGCG, SUSD1, ENSG00000225513, PTBP3, HSDL2, KIAA1958, ENSG00000230185, INIP, SNX30, SNX30-DT, FKBP15, SLC31A1, WDR31, HDHD3, ALAD, POLE3, C9orf43, RGS3,
KIF12, AL138895.1, WHRN, ATP6V1G1, TMEM268, MEGF9, FBXW2, B3GALT9, PHF19, TRAF1, C5, CNTRL, RAB14, GSN, STOM, LOC102723324, TTLL11, LHX6, PDCL, RC3H2, ZBTB26, RABGAP1, ENSG00000286718, STRBP, DENND1A,
LHX2, ADGRD2, NR6A1, OLFML2A, RPL35, ARPC5L, ENSG00000289285, SCAI, RABEPK, PBX3, ENSG00000229582, LMX1B, LMX1B-DT, AL161731.1, ZBTB43, ZBTB34, RALGPS1, ANGPTL2, SLC2A8, LRSAM1, RPL12, NIBAN2, STXBP1, TTC16, PTRH1,
TOR2A, SH2D3C, AL162586.2, CDK9, MIR3960, MIR2861, FPGS, ST6GALNAC6, ST6GALNAC6-1, ST6GALNAC4, PIP5KL1, DPM2, EEIG1, AL360268.2, NAIF1, SLC25A25, PTGES2, PTGES2-DT, BBLN, CIZ1, GOLGA2, SWI5, TRUB2, COQ4, SLC27A4,
URM1, MIR219A2HG, CERCAM, ODF2, GLE1, SPTAN1, LOC101929270, DYNC2I2, SET, ENSG00000234705, PKN3, ZDHHC12, ENSG00000223478, TBC1D13, ENDOG, SPOUT1, NUP188, DOLK, SH3GLB2, MIGA2, DOLPP1, AL592211.2, CRAT, PTPA, AL161785.2,
ENSG00000204055, ENSG00000179082, LINC01503, LOC124900275, NTMT1, C9orf50, ENSG00000234789, ASB6, PRRX2, PTGES, UBE2V1P4, TOR1B, TOR1A, C9orf78, USP20, ENSG00000288956, GPR107, ENSG00000289226, NCS1, ASS1, FUBP3, EXOSC2, ABL1, LOC128092248, LAMC3,
AIF1L, NUP214, AL157938.4, ENSG00000289000, PRRC2B, POMT1, PRRT1B, AL160271.2, NTNG2, SETX, GTF3C4, DDX31, AK8, SPACA9, TSC1, GFI1B, GTF3C5, LOC105376306, RALGDS, SURF6, MED22, RPL7A, SURF1, SURF2, SURF4,
STKLD1, CACFD1, SARDH, VAV2, BRD3OS, BRD3, WDR5, ENSG00000273249, RNU6ATAC, RXRA, MIR4669, COL5A1, OLFM1, PPP1R26, MRPS2, PIERCE1, CAMSAP1, ENSG00000238058, NACC2, LINC02846, TMEM250, QSOX2, GPSM1, DKFZP434A062, DNLZ,
PMPCA, ENTR1, INPP5E, SEC16A, C9orf163, NOTCH1, NALT1, MIR4674, LINC01451, EGFL7, AGPAT2, DIPK1B, SNHG7, LCN10, TMEM141, ENSG00000272896, ENSG00000272679, AJM1, TRAF2, MIR4479, FBXW5, C8G, PTGDS, ENSG00000284341, ENSG00000148362,
CLIC3, ENTPD2, SAPCD2, MAN1B1, MAN1B1-DT, GRIN1, MIR3621, SSNA1, ANAPC2, TPRN, RNF229, TUBB4B, NELFB, TOR4A, NRARP, EXD3, NOXA1, ENTPD8, NSMF, PNPLA7, MRPL41, DPH7, ZMYND19, ARRDC1, ENSG00000283411,
EHMT1, ARRDC1-AS1, CACNA1B, PLCXD1, GTPBP6, PPP2R3B, AL732314.6, AL672277.1, CSF2RA, SLC25A6, ENSG00000236017, ENSG00000169093, AKAP17A, ENSG00000169084, ZBED1, CD99P1, MIR6089, LINC03112, CD99, STS, PUDP, MIR4767, TBL1X, MSL3, ENSG00000282840,
PRPS2, TCEANC, RAB9A, OFD1, TRAPPC2, GEMIN8, MOSPD2, FANCB, PIGA, CLTRN, ENSG00000285602, CA5BP1, CA5B, ZRSR2, AP1S2, SYAP1, RBBP7, NHS, SCML1, RAI2, SCML2, CDKL5, PPEF1, PHKA2, ENSG00000286724,
PDHA1, MAP3K15, SH3KBP1, BCLAF3, EIF1AX, RPS6KA3, SMS, PRDX4, ACOT9, SAT1, SAT1-DT, LOC127933115, CXorf58, APOO, KLHL15, EIF2S3, POLA1, GK, TAB3, TMEM47, PRRG1, ENSG00000250349, LANCL3, XK, DYNLT3,
SRPX, LOC124905176, RPGR, TSPAN7, ENSG00000238123, ATP6AP2, CXorf38, MED14, ENSG00000234636, USP9X, ENSG00000223714, DDX3X, CASK, MAOA, FUNDC1, KDM6A, ENSG00000231566, KRABD4, ZNF674-AS1, ZNF674, CHST7, SLC9A7, RP2, JADE3, NDUFB11,
RBM10, UBA1, CDK16, USP11, TIMP1, ELK1, UXT, UXT-AS1, ZNF81, ZNF630, AC244636.3, PORCN, PORCN-DT, EBP, ENSG00000286268, TBC1D25, RBM3, AC115618.1, WDR13, WAS, SUV39H1, AC231533.1, HDAC6, PQBP1, TIMM17B,
PIM2, OTUD5, RNU6-722P, ENSG00000288908, TFE3, PRAF2, WDR45, ENSG00000288053, GPKOW, ENSG00000289245, MAGIX, PLP2, PRICKLE3, SYP, PPP1R3F, ENSG00000286181, ENSG00000290184, USP27X-DT, USP27X, NUDT10, GSPT2, MAGED1, KANTR, KDM5C, IQSEC2,
SMC1A, RIBC1, HSD17B10, HUWE1, PHF8, FAM120C, WNK3, TSR2, FGD1, MAGED2, USP51, ENSG00000288739, RRAGB, UBQLN2, NBDY, ARHGEF9, LOC128031833, AMER1, AL356317.2, OPHN1, STARD8, EFNB1, PJA1, EDA, IGBP1,
P2RY4, KIF4A, PDZD11, LOC105373244, DLG3, DLG3-AS1, SNX12, FOXO4, ZMYM3, NONO, NHSL2, RTL5, PIN4, ERCC6L, RPS4X, CITED1, XIST, ENSG00000278039, JPX, ENSG00000274430, ENSG00000276784, FTX, ENSG00000277922, SLC16A2, RLIM,
PGK1, TAF9B, BRWD3, LOC124905202, APOOL, ZNF711, SATL1, XKRX, TRMT2B, CENPI, TIMM8A, ARMCX2, ZMAT1, ARMCX5, ARMCX5-GPRASP2, BEX4, TCEAL8, BEX2, TCEAL9, TCEAL1, MORF4L2, ENSG00000231154, RAB9B, ENSG00000288597, TMSB15B,
ENSG00000231728, ZCCHC18, SLC25A53, FAM199X, ESX1, MORC4, FRMPD3, ENSG00000289923, TSC22D3, NCBP2L, MID2, PSMD10, ATG4A, COL4A5, COL4A6, IRS4, ENSG00000237863, NXT2, ACSL4, ENSG00000289365, TMEM164, ALG13, AMOT, LRCH2, PLS3,
WDR44, DOCK11, IL13RA1, ZCCHC12, PGRMC1, LINC03098, SLC25A5, SLC25A5-AS1, UBE2A, SEPTIN6, ENSG00000279601, SOWAHD, RPL39, LOC107985694, UPF3B, RNF113A, NDUFA1, LAMP2, CUL4B, C1GALT1C1, THOC2, CHCHD2P1, XIAP, STAG2, ENSG00000232412,
APLN, ZDHHC9, UTP14A, ENSG00000235189, BCORL1, ELF4, ZNF280C, RBMX2, ENSG00000274775, ENSG00000290740, ENOX2, ENSG00000228089, FIRRE, STK26, RAP2C, RAP2C-AS1, MBNL3, GPC4, PHF6, HPRT1, LINC00629, PABIR3, PABIR2, MOSPD1, RTL8B,
RTL8C, RTL8A, SMIM10L2B, ZNF449, ZNF75D, SMIM10L2A, MMGT1, SLC9A6, FHL1, MAP7D3, HTATSF1, ENSG00000291054, ATP11C, HAPSTR2, FMR1, FMR1-AS1, ENSG00000274086, EOLA1-DT, TMEM185A, MTM1, CD99L2, HMGB3, NSDHL, CETN2, ZNF185,
ENSG00000063587, TREX2, HAUS7, ENSG00000260081, CCNQ, DUSP9, SLC6A8, ABCD1, BCAP31, PLXNB3, SRPK3, PDZD4, L1CAM, AVPR2, NAA10, HCFC1, IRAK1, MIR718, MECP2, TKTL1, TEX28, FLNA, EMD, DNASE1L1, ATP6AP1,
ATP6AP1-DT, GDI1, LAGE3, UBL4A, FAM3A, G6PD, IKBKG, DKC1, MPP1, FUNDC2, CMC4, BRCC3, MTCP1, VBP1, SPRY3
